Organism: Candida albicans SC5314
Source: Gene Ontology annotations
Aspect: biological process
Evidence codes: IBA biological aspect of ancestor

Genes annotated directly (1):
- SPE2 (adenosylmethionine decarboxylase): involved in, IBA

GO term: spermine biosynthetic process
The chemical reactions and pathways resulting in the formation of spermine, a polybasic amine found in human sperm, in ribosomes and in some viruses and involved in nucleic acid packaging.
Identifier: GO:0006597
Synonyms: spermine anabolism; spermine biosynthesis; spermine formation; spermine synthesis
Parent terms: is a polyamine biosynthetic process; is a spermine metabolic process
